Organism: Candidozyma auris
Source: Gene Ontology annotations
Aspect: molecular function
Evidence codes: IEA electronic annotation

Genes annotated directly (2):
- CJI97_004716: enables, IEA
- B9J08_004636: enables, IEA

GO term: RNA-DNA hybrid ribonuclease activity
Catalysis of the endonucleolytic cleavage of RNA in RNA-DNA hybrids to 5'-phosphomonoesters.
Identifier: GO:0004523
Synonyms: calf thymus ribonuclease H activity; ribonuclease H activity; RNase H activity
Parent terms: is a RNA endonuclease activity producing 5'-phosphomonoesters, hydrolytic mechanism
